# decreased presacral vertebrae number

Organism: Mus musculus (genes given as human orthologs)
Source: Harmonizome dataset MPO Gene-Phenotype Associations
Set type: phenotype
Association: gene-phenotype associations from phenotyping studies of knockout mice
Measurement: association by various assays depending on phenotype

reduced number of the vertebrae anterior to the sacrum (Mammalian Phenotype Ontology, MP_0000461)

Genes (31):
WNT3A SPNS2 RETREG3 LFNG NACC1 MLLT3 CBX5 UBA2 FST HOXD11 ZC3HC1 BMP7 DSCC1 ESCO1 TBXT PSIP1 PPP5C BRDT LASP1 KAT6A TM9SF4 KAT2A MTA1 SLC44A5 ASXL1
NRARP EFNA1 WNT7A JMJD1C NOTO DLL1

Link: http://www.informatics.jax.org/searches/Phat.cgi?id=MP:0000461
